Organism: Danio rerio
Source: Alliance of Genome Resources disease annotations
Evidence codes: IEA electronic annotation

Associated genes (13):
- myh6 (myosin, heavy chain 6, cardiac muscle, alpha): implicated via orthology, IEA based on Mhc (Dme)
- myh7 (myosin heavy chain 7): implicated via orthology, IEA based on MYH7 (Hsa), Mhc (Dme)
- myh7l (myosin heavy chain 7-like): implicated via orthology, IEA based on MYH7 (Hsa), Mhc (Dme)
- myhb (myosin, heavy chain b): implicated via orthology, IEA based on Mhc (Dme)
- myhc4 (myosin heavy chain 4): implicated via orthology, IEA based on Mhc (Dme)
- myhz1.1 (myosin, heavy polypeptide 1.1, skeletal muscle): implicated via orthology, IEA based on Mhc (Dme)
- myhz1.1l (myosin, heavy polypeptide 1.1, like): implicated via orthology, IEA based on Mhc (Dme)
- myhz1.2 (myosin, heavy polypeptide 1.2, skeletal muscle): implicated via orthology, IEA based on Mhc (Dme)
- myhz1.3 (myosin, heavy polypeptide 1.3, skeletal muscle): implicated via orthology, IEA based on Mhc (Dme)
- myhz2 (myosin, heavy polypeptide 2, fast muscle specific): implicated via orthology, IEA based on Mhc (Dme)
- smyhc1 (slow myosin heavy chain 1): implicated via orthology, IEA based on MYH7 (Hsa), Mhc (Dme)
- smyhc2 (slow myosin heavy chain 2): implicated via orthology, IEA based on MYH7 (Hsa), Mhc (Dme)
- smyhc3 (slow myosin heavy chain 3): implicated via orthology, IEA based on MYH7 (Hsa), Mhc (Dme)

Disease: dilated cardiomyopathy 1S
A dilated cardiomyopathy that has material basis in mutation in the MYH7 gene on chromosome 14q12.
Identifier: DOID:0110454
Synonyms: CMD1S
Parent terms: is a autosomal dominant disease; is a left ventricular noncompaction; is a dilated cardiomyopathy
